SGSM2 (small G protein signaling modulator 2)
Homo sapiens, ChEA3 tissue library, cervix

Content: genes co-expressed with the factor in samples of this tissue

Co-expressed genes (300):
MAN2A2, CUL9, ANKFY1, SLC25A29, MOV10, NISCH, ZFP41, SPATA20, KCTD13, ADCY6, ARHGEF17, NEURL4, TMEM44, PICK1, FOXK2, HECTD4, TEN1-CDK3, TBC1D3B, SLC45A4, TMEM63A, CPSF1, PHKG2, D2HGDH, SLC12A4, TEPSIN,
SH3GLB2, OBSL1, CAMKK1, JRK, CTNS, MAN2C1, TRMU, MNT, SLC22A25, CROCC, MLLT6, AGO2, IFT140, DGCR8, MAPK8IP3, AC138969.4, MZF1, CCNL2, WASH6P, ZFYVE27, NPHP4, PHKA2, CRAMP1, EEF1D, MAST2,
GPAA1, CHKA, AL589743.1, KCNC4, OSBPL5, LAMC3, SUN2, POLG, OBSCN, ACAD9, ZSWIM8, WDR81, LRRC37A17P, SPPL2B, RNF123, IVD, FBF1, ADAMTS13, PPP2R3B, ARHGEF4, CAD, APBB3, TBCD, MST1, CELSR1,
ZXDC, WDR6, IDUA, MYO19, GOLGA8B, FBXO46, ZZEF1, EP400, KMT2D, NUP210, CABIN1, ASXL1, SNRPCP4, CCDC57, NRBP2, AP000347.2, USP54, LRRC37A2, YPEL4, CICP14, PLXND1, CSPG4, SARM1, ZNF446, GRAMD1A,
PLXNB1, NFATC2IP, CENPT, CUL7, MAU2, ADCY3, SLC29A2, NPIPB5, UBR4, NADSYN1, SZT2, PI4KA, FBXW8, AGRN, FAM219B, OGFOD2, HERC2, LRRC37A4P, NPAS2, ARMC5, SGSH, DOCK6, GTPBP2, ACAA1, TRIM66,
AC093838.4, DGAT1, KLHL22, TPCN2, TBC1D10C, TANC1, ZNF512B, RP11-958N24.1, ACAP3, SREBF1, CHRD, KATNIP, L3HYPDH, CLUHP3, PTPRS, DLG4, ZBTB45, WASH2P, TK2, NPLOC4, RNF213, ATP13A1, HERC2P2, C1RL, TYSND1,
CDRT4, USP20, CTB-75G16.1, DNAH1, CNTROB, PPRC1, PRDM11, LZTS2, KAT2A, TPCN1, DLG5, ACADVL, CLUH, ZNF496, NPIPA1, FAM86DP, NOD1, TAF1, MYBBP1A, MTG1, LRRC41, CLSTN3, DGCR2, MARCKSL1P1, FAM193B,
HERC2P3, DDX11, PKD1, TUBGCP6, DDX12P, ILF3, PAPLN, DRG2, KNOP1P2, SLC38A10, PATZ1, GHDC, CDK10, SPTBN2, MLYCD, ENOSF1, STARD8, FBXW9, GCN1, USP19, MPP3, ADAMTS10, SCAP, ABCA7, TBC1D29P,
RP11-392E22.9, FBXO17, TP53I13, NUMA1, AKR7A2P1, DAGLA, TOP3B, ARAP1, DDX39B, GOLGA8A, RBM5, DHX30, BMS1P1, RNF207, RECQL5, LRP8, MICAL3, RAI1, PILRB, RP11-274B21.3, SMG1P7, MCM5, SLC46A1, EP300, DPH7,
SPRN, TRMT2A, RP11-726G1.1, FHIP1B, ZNF324, KCNK5, EDC4, TCIRG1, ATG16L2, PCED1A, EIF2B4, DUXAP9, L3MBTL2, PABPC4, ZNF692, SLC16A13, WDR27, RAB11FIP1P1, CDAN1, SLC2A8, CYBC1, FASN, GOLGA2P7, CES3, CH17-431G21.1,
ACBD4, RP11-384K6.6, CSAD, ZBTB47, ARHGAP39, INTS3, RP11-497H16.5, P2RX6, RP11-98J23.2, RAP1GAP2, ZNF316, SIX5, LMLN, PHB1P19, KMT2A, HUWE1, TTN, CSPG4P12, CNNM3, KRT18P57, RP11-22B23.1, SUN1, MADD, LAMA5, RP5-979D14.1,
PLA2G6, EPN2, FAM156A, TYK2, PKD1P6, AP1G2, DERL3, POLE, ACCS, ATAD3B, LIMD1, PHLPP2, DVL2, NCOR1, PHF12, CORO6, RBP5, HEXD, MMP24, KRT8P50, NBPF11, NR2C2, ZNF335, ENGASE, ZBTB12BP
